Organism: Mus musculus
Source: miEAA, GO Annotations indirect mature

microRNAs (154):
mmu-let-7b-5p, mmu-miR-101a-3p, mmu-miR-103-3p, mmu-miR-105, mmu-miR-10a-5p, mmu-miR-10b-5p, mmu-miR-1187, mmu-miR-1192, mmu-miR-1195, mmu-miR-1198-5p, mmu-miR-124-3p, mmu-miR-1264-3p, mmu-miR-126a-3p, mmu-miR-129-1-3p, mmu-miR-129-2-3p, mmu-miR-129-5p, mmu-miR-133a-3p, mmu-miR-136-5p, mmu-miR-139-5p, mmu-miR-143-5p, mmu-miR-145a-5p, mmu-miR-149-5p, mmu-miR-150-5p, mmu-miR-151-5p, mmu-miR-155-5p,
mmu-miR-15a-5p, mmu-miR-17-5p, mmu-miR-181a-5p, mmu-miR-181c-3p, mmu-miR-182-5p, mmu-miR-1839-3p, mmu-miR-186-5p, mmu-miR-188-5p, mmu-miR-1896, mmu-miR-190a-5p, mmu-miR-1912-3p, mmu-miR-192-5p, mmu-miR-1927, mmu-miR-1936, mmu-miR-1946a, mmu-miR-1971, mmu-miR-1981-5p, mmu-miR-199a-3p, mmu-miR-19b-3p, mmu-miR-1a-3p, mmu-miR-1b-5p, mmu-miR-203-3p, mmu-miR-204-5p, mmu-miR-205-5p, mmu-miR-208a-5p,
mmu-miR-211-5p, mmu-miR-214-3p, mmu-miR-215-5p, mmu-miR-223-3p, mmu-miR-26a-5p, mmu-miR-27a-3p, mmu-miR-27a-5p, mmu-miR-290a-5p, mmu-miR-291a-3p, mmu-miR-292a-5p, mmu-miR-294-3p, mmu-miR-295-3p, mmu-miR-296-3p, mmu-miR-297a-5p, mmu-miR-297b-3p, mmu-miR-298-5p, mmu-miR-29a-3p, mmu-miR-29b-1-5p, mmu-miR-29b-3p, mmu-miR-29c-3p, mmu-miR-301b-3p, mmu-miR-302a-3p, mmu-miR-302b-3p, mmu-miR-302d-3p, mmu-miR-3064-5p,
mmu-miR-3065-5p, mmu-miR-3074-2-3p, mmu-miR-3082-5p, mmu-miR-3085-3p, mmu-miR-3089-5p, mmu-miR-3095-5p, mmu-miR-3099-3p, mmu-miR-30e-5p, mmu-miR-324-3p, mmu-miR-329-3p, mmu-miR-335-3p, mmu-miR-339-5p, mmu-miR-340-5p, mmu-miR-342-5p, mmu-miR-344-3p, mmu-miR-344f-3p, mmu-miR-34b-5p, mmu-miR-362-3p, mmu-miR-362-5p, mmu-miR-377-3p, mmu-miR-378a-3p, mmu-miR-381-3p, mmu-miR-3971, mmu-miR-425-5p, mmu-miR-466a-3p,
mmu-miR-466a-5p, mmu-miR-466b-3p, mmu-miR-466c-3p, mmu-miR-466d-3p, mmu-miR-466d-5p, mmu-miR-466e-3p, mmu-miR-466e-5p, mmu-miR-466f-3p, mmu-miR-466i-3p, mmu-miR-466i-5p, mmu-miR-466k, mmu-miR-466l-3p, mmu-miR-466l-5p, mmu-miR-466m-3p, mmu-miR-466n-3p, mmu-miR-466o-3p, mmu-miR-466p-3p, mmu-miR-466p-5p, mmu-miR-466q, mmu-miR-467f, mmu-miR-467g, mmu-miR-486a-5p, mmu-miR-495-3p, mmu-miR-500-3p, mmu-miR-501-3p,
mmu-miR-504-5p, mmu-miR-5101, mmu-miR-511-3p, mmu-miR-5110, mmu-miR-5126, mmu-miR-5127, mmu-miR-539-3p, mmu-miR-541-5p, mmu-miR-546, mmu-miR-574-5p, mmu-miR-665-3p, mmu-miR-669b-5p, mmu-miR-669c-3p, mmu-miR-669f-3p, mmu-miR-669m-3p, mmu-miR-690, mmu-miR-694, mmu-miR-697, mmu-miR-703, mmu-miR-706, mmu-miR-709, mmu-miR-758-3p, mmu-miR-7b-5p, mmu-miR-804, mmu-miR-873a-5p,
mmu-miR-876-5p, mmu-miR-878-5p, mmu-miR-9-5p, mmu-miR-96-3p

microRNA set: insulin receptor signaling pathway (GO:0008286)
